Organism: Homo sapiens
Source: miEAA, miRTarBase mature

microRNAs (2):
hsa-miR-335-5p hsa-miR-16-5p

microRNA set: KLHL34
